# GO0005089 rho guanyl nucleotide exchange factor activity

Organism: Mus musculus
Source: miEAA, miRWalk GO mature

microRNAs (20):
mmu-miR-297a-5p, mmu-miR-9-5p, mmu-miR-30e-5p, mmu-miR-136-5p, mmu-miR-24-3p, mmu-miR-34b-5p, mmu-miR-758-3p, mmu-miR-149-5p, mmu-miR-15a-5p, mmu-miR-541-5p, mmu-miR-362-5p, mmu-miR-7b-5p, mmu-miR-26a-5p, mmu-miR-17-5p, mmu-miR-181a-5p, mmu-miR-124-3p, mmu-let-7b-5p, mmu-miR-190a-5p, mmu-miR-340-5p, mmu-miR-425-5p
